Organism: Xenopus laevis
Source: Gene Ontology annotations
Aspect: biological process
Evidence codes: IEA electronic annotation

Genes annotated directly (3):
- appl2.L (adaptor protein, phosphotyrosine interacting with PH domain and leucine zipper 2 L homeolog): acts upstream of or within, IEA
- pid1.L (phosphotyrosine interaction domain containing 1 L homeolog): acts upstream of or within, IEA
- pid1.S (phosphotyrosine interaction domain containing 1 S homeolog): acts upstream of or within, IEA

GO term: negative regulation of D-glucose import across plasma membrane
Any process that stops, prevents, or reduces the frequency, rate or extent of the import of the hexose monosaccharide glucose into a cell.
Identifier: GO:0046325
Synonyms: down regulation of glucose import; down-regulation of glucose import; downregulation of glucose import; negative regulation of glucose import; negative regulation of glucose uptake
Parent terms: is a negative regulation of D-glucose transmembrane transport; is a regulation of D-glucose import across plasma membrane
Regulates: negatively regulates D-glucose import across plasma membrane
